Transcription factor: ZNF560 (zinc finger protein 560)
Species: Homo sapiens
Database: ChEA3 tissue library, retina
Content: genes co-expressed with the factor in samples of this tissue

Co-expressed genes (300):
ZNF625 ZNF676 BNIP3P36 ST6GALNAC5 ZNF728 AF165138.7 LPGAT1 TPRX1 ATP5PBP7 RP11-249C24.12 SPATA31E1 DUXB C2orf69P1 TFF1 RAC1P9 AP1B1P2 SPRR2F ZNF680P1 TPH1 RP11-304C16.2 OR6M3P OR4D5 ZNF723 ATP5F1BP1 EXOC2
RP11-304C16.3 ZNF729 AC079305.5 LRFN2 OR10G8 RPS15AP9 RP11-451J24.1 POTEJ RP6-29D12.3 RP11-1180F24.3 RP11-543E8.2 VDAC1P10 RP11-438F14.10 LHX8 RPS15AP25 MTND4LP21 TOMM20P2 CTD-3093M3.1 PRKD3 PGAM1P2 RPS23P7 PDE8A C1QL3 ASS1P6 SCAPER
GPLD1 VN1R76P RPL34P33 RP11-392C20.1 BRWD1P1 OR10G9 RP11-329A14.2 RP11-759L5.2 RP3-406A7.1 RPL7P5 RP11-672L10.5 CYCSP48 PPM1B AC108039.1 BIRC8 RPSAP28 SDC4P AC011155.1 AC010492.2 AC004920.2 CCNQP2 TBCAP1 AC068137.13 FAM135B RP11-28P17.3
AC099535.4 OR13H1 TMEM225 RAD23BP2 RP11-524L6.2 AC092170.1 RP11-571E6.1 BACH1 AL513412.1 ARL2BPP2 AC006445.6 CTC-661I16.2 EXOC6 EML6 C1DP2 ZNF578 JARID2 RP11-352B15.5 SLC25A5P8 RPS8P3 RPS17P11 APOBEC2 ELOVL2 COX5BP1 BNIP3P30
RP11-301G21.1 RPS4XP17 XTBD1P1 IMPDH1P11 NKAPL CEP192 FRG1 FAM20B RPL19P14 PTER TNPO1P2 AC114755.4 OXR1 ARL6IP1P1 SNRPGP8 RP11-147K6.2 RP1-101G11.2 CTC-308K20.4 NSFP1 RP11-315O8.1 RP4-580O19.2 SGCD GPATCH11 TMEM232 VDAC1P2
TRIM34 MT1P3 RP11-560G2.2 ZNF782 AC096949.1 RASSF2 PRELID2 MTCL1P1 CCSAP VN1R93P INSYN1 PPP6R2P1 RP11-347C18.1 VWA8 ZNF544 RP11-538P18.1 RP1-50A13.1 ATP5MC2P1 ZBTB46 CCNQP3 SETD3 LRRC37A15P SYDE2 PHLPP2 PPEF1
RALGAPA1 GUCY2F MTRNR2L13 ARPIN-AP3S2 RP3-352A20.1 RIMS2 RPL21P6 RP11-408E1.1 FAM171B RP11-369J21.11 OR10G4 CASP8AP2 FSBP RPS4XP21 RBP3 FMN1 ITPR2 GUCA1B SFMBT2 EXOC8 RP5-1050K3.3 RP11-59O2.1 EIF5P1 AGTPBP1 SLC4A7
AIPL1 HECTD1 SLC25A25 HSPA1L RP11-481N16.1 TIGD4 MCUR1 RP11-26F2.2 CNKSR2 TTC39C ZNF98 RANBP9 ZNF800 ALDH5A1 LRRC8B USH2A SAMSN1 STPG2 AC104389.31 PTMAP8 RAD54B RP4-803A2.1 FAM169A PLA2G12B CCDC7
DISC1 KRT8P46 ANO2 HOOK1 C2orf69P2 ZDHHC2 ULK4 RPS7P6 CATSPERT SIPA1L2 FSCN2 ANKRD12 LMTK2 GUCY2D RP11-716A19.3 PARGP1 CNGA1 OR3A2 SLC1A4 KCNV2 NXPH1 H4C3 WDR7 CAMSAP1 MTA2
RP13-75G22.1 THSD1 IGLVI-20 PDE6A AC079112.1 KLHL34 MAN1A2 DENND4A PDE6B LIFR RARRES2P10 RP11-299H22.4 TUBB4BP5 VN1R69P ZNF880 ZNF564 DNAH7 RP11-101B14.1 ROM1 GS1-466O4.5 RARRES2P7 ATP8A2 RP3-400B16.2 OR2G6 TULP4
R3HCC1L AL356053.1 C2orf42 ELOVL4 SLC4A10 CEP112 SV2B RGS9 DUSP10 ATP6V1E1P1 SERPINI1 RP4-791K14.2 IMPG1 KB-1205A7.1 HIPK3 RP1-146I3.1 USP32 OR2T10 NFATC3 AQP4 RP11-129H15.4 GAPDHP51 DGKE AC007389.1 ZNF91
GSKIP MAP3K1 AC087651.1 AGGF1P7 OR10S1 PDE6C AC002523.1 TULP1 GLUL RP5-1136G13.1 RP4-724P12.1 IQGAP2 DMD VPS37A TLCD5 LRRC39 SAG RP6-218J18.2 KRT89P PRPH2 SUSD3 TRPC5OS FABP12 AGL ZPBP
